Gene set: PMC2671988__F2
Species: Homo sapiens
Database: Harmonizome dataset PFOCR Pathway Figure Associations 2023
Description: Autism-specific copy number variants further implicate the phosphatidylinositol signaling pathway and the glutamatergic synapse in the etiology of the disorder. (Pathway Figure Optical Character Recognition, )
Study: PMC2671988
Link: https://pfocr.wikipathways.org/figures/PMC2671988__F2.html
Set type: pathway

Genes (10):
- BDNF (brain derived neurotrophic factor)
- PDK1 (pyruvate dehydrogenase kinase 1)
- TSC2 (TSC complex subunit 2)
- GRM8 (glutamate metabotropic receptor 8)
- PDK2 (pyruvate dehydrogenase kinase 2)
- MTOR (mechanistic target of rapamycin kinase)
- NAPG (NSF attachment protein gamma)
- NF1 (neurofibromin 1)
- PTEN (phosphatase and tensin homolog)
- TSC1 (TSC complex subunit 1)
